Set: ciliary dyskinesia
Species: Homo sapiens
Database: Enrichr library OMIM Disease
Set type: genes associated with a disease
Resource: http://www.omim.org/downloads

Genes (12):
- DNAH5 (dynein axonemal heavy chain 5)
- CILD4 (Ciliary dyskinesia, primary, 4)
- NME8 (NME/NM23 family member 8)
- DNAI1 (dynein axonemal intermediate chain 1)
- CILD8 (Ciliary dyskinesia, primary, 8)
- DNAI2 (dynein axonemal intermediate chain 2)
- HYDIN (HYDIN axonemal central pair apparatus protein)
- RSPH4A (radial spoke head component 4A)
- RSPH9 (radial spoke head component 9)
- DNAH11 (dynein axonemal heavy chain 11)
- DNAAF2 (dynein axonemal assembly factor 2)
- DNAAF3 (dynein axonemal assembly factor 3)
